GO term: DNA (cytosine-5-)-methyltransferase activity
Species: Aspergillus nidulans FGSC A4
Database: Gene Ontology annotations
Description: Catalysis of the reaction: a 2'-deoxycytidine in DNA + S-adenosyl-L-methionine = a 5-methyl-2'-deoxycytidine in DNA + H+ + S-adenosyl-L-homocysteine.
Identifier: GO:0003886
Parent terms: is a S-adenosylmethionine-dependent methyltransferase activity; is a DNA-methyltransferase activity
Aspect: molecular function
Evidence codes: IBA biological aspect of ancestor; IEA electronic annotation

Genes annotated directly (1):
- ANIA_06638 (protein dmtA): enables, IBA; IEA
